microRNA set: FAT10 activating enzyme activity (GO:0019780)
Species: Mus musculus
Database: miEAA, GO Annotations indirect mature

microRNAs (1):
mmu-miR-136-5p
